Organism: Macaca mulatta
Source: Gene Ontology annotations
Aspect: molecular function
Evidence codes: IEA electronic annotation

Genes annotated directly (2):
- KIF5B (kinesin family member 5B): enables, IEA
- KIF5C (kinesin family member 5C): enables, IEA

Further genes annotated to more specific terms (110):
- KIF1C (kinesin family member 1C)
- KIF3C (kinesin family member 3C)
- KIFC3 (kinesin family member C3)
- MYL6 (myosin light chain 6)
- KIF5A (kinesin family member 5A)
- MYO1A (myosin IA)
- DNAH5 (dynein axonemal heavy chain 5)
- KIF7 (kinesin family member 7)
- KIF21B (kinesin family member 21B)
- LOC697761 (myosin light polypeptide 6 pseudogene)
- KIF17 (kinesin family member 17)
- KIF11 (kinesin family member 11)
- MYO3A (myosin IIIA)
- MYO1D (myosin ID)
- KIF27 (kinesin family member 27)
- MYO1H (myosin IH)
- KIF18A (kinesin family member 18A)
- PSMC1 (proteasome 26S subunit, ATPase 1)
- KIF1A (kinesin family member 1A)
- MYH7B (myosin heavy chain 7B)
- LOC710137
- KATNA1 (katanin catalytic subunit A1)
- DYNC1H1 (dynein cytoplasmic 1 heavy chain 1)
- CFTR (CF transmembrane conductance regulator)
- MYL1 (myosin light chain 1)
- MYL6B (myosin light chain 6B)
- MYO6 (myosin VI)
- MYH11 (myosin heavy chain 11)
- KIF2A (kinesin family member 2A)
- FIGN (fidgetin, microtubule severing factor)
- KIF20B (kinesin family member 20B)
- F6PM91
- KIF21A (kinesin family member 21A)
- DNAH2 (dynein axonemal heavy chain 2)
- MYO3B (myosin IIIB)
- PSMC4 (proteasome 26S subunit, ATPase 4)
- FIGNL1 (fidgetin like 1)
- KIF23 (kinesin family member 23)
- MYO5B (myosin VB)
- MYO1B (myosin IB)
- DYNC2H1 (dynein cytoplasmic 2 heavy chain 1)
- MYO5A (myosin VA)
- PSMC5 (proteasome 26S subunit, ATPase 5)
- KIF4A (kinesin family member 4A)
- MYH10 (myosin heavy chain 10)
- KATNAL1 (katanin catalytic subunit A1 like 1)
- KIFC2 (kinesin family member C2)
- MYO1C (myosin IC)
- DNHD1 (dynein heavy chain domain 1)
- MYH9 (myosin heavy chain 9)
- F7ALC4
- KIF15 (kinesin family member 15)
- MYO15A (myosin XVA)
- KIF14 (kinesin family member 14)
- DNAI2 (dynein axonemal intermediate chain 2)
- MYO9A (myosin IXA)
- KIF26B (kinesin family member 26B)
- KIF16B (kinesin family member 16B)
- MYO5C (myosin VC)
- KIF3B (kinesin family member 3B)
- MYO1G (myosin IG)
- MYH13 (myosin heavy chain 13)
- MYO7A (myosin VIIA)
- DNAH6 (dynein axonemal heavy chain 6)
- KIFC1 (kinesin family member C1)
- KIF4B (kinesin family member 4B)
- MYO1E (myosin IE)
- SPAST (spastin)
- STARD9 (StAR related lipid transfer domain containing 9)
- KIF22 (kinesin family member 22)
- KIF2C (kinesin family member 2C)
- MYO7B (myosin VIIB)
- KIF24 (kinesin family member 24)
- KIF18B (kinesin family member 18B)
- F7HHF9
- KIF3A (kinesin family member 3A)
- MYH15 (myosin heavy chain 15)
- MYO10 (myosin X)
- DNAH9 (dynein axonemal heavy chain 9)
- ACTC1 (actin alpha cardiac muscle 1)
- KIF13B (kinesin family member 13B)
- KIF13A (kinesin family member 13A)
- A0A5F8AER7
- KIF20A (kinesin family member 20A)
- KIF6 (kinesin family member 6)
- DNAH7 (dynein axonemal heavy chain 7)
- LOC719690
- KIF1B (kinesin family member 1B)
- PSMC3 (proteasome 26S subunit, ATPase 3)
- DNAH10 (dynein axonemal heavy chain 10)
- MYH3 (myosin heavy chain 3)
- DNAH3 (dynein axonemal heavy chain 3)
- KIF12 (kinesin family member 12)
- KATNAL2 (katanin catalytic subunit A1 like 2)
- MYO19 (myosin XIX)
- MYH4 (myosin heavy chain 4)
- MYO1F (myosin IF)
- MYH14 (myosin heavy chain 14)
- DNAH8 (dynein axonemal heavy chain 8)
- CENPE (centromere protein E)
- KIF25 (kinesin family member 25)
- KIF26A (kinesin family member 26A)
- PSMC2 (proteasome 26S subunit, ATPase 2)
- KIF2B (kinesin family member 2B)
- KIF19 (kinesin family member 19)
- KIF9 (kinesin family member 9)
- DNAH1 (dynein axonemal heavy chain 1)
- MYH6 (myosin heavy chain 6)
- MYO9B (myosin IXB)
- PSMC6 (proteasome 26S subunit, ATPase 6)

GO term: polypeptide conformation or assembly isomerase activity
Catalysis of a reaction that alters the conformation or assembly of a polypeptide.
Identifier: GO:0120544
Parent terms: is a macromolecular conformation isomerase activity
Child terms with annotated genes: microfilament motor activity (40); microtubule motor activity (57); intracellularly ATP-gated chloride channel activity (1); microtubule severing ATPase activity (6); proteasome-activating activity (8)
